ubiquitin protein ligase activity
Homo sapiens, Harmonizome dataset GO Molecular Function Annotations 2015

Catalysis of the transfer of ubiquitin to a substrate protein via the reaction X-ubiquitin + S --> X + S-ubiquitin, where X is either an E2 or E3 enzyme, the X-ubiquitin linkage is a thioester bond, and the S-ubiquitin linkage is an isopeptide bond between the C-terminal glycine of ubiquitin and the epsilon-amino group of lysine residues in the substrate. Note that this may include the extension of ubiquitin chains. (Gene Ontology, GO_0061630)

Link: http://amigo.geneontology.org/amigo/term/GO:0061630
Set type: molecular function

Genes (69):
AKTIP, AMFR, ANAPC11, BFAR, BRAP, CBLC, CDC34, COP1, FANCL, HLTF, ITCH, MDM2, MYLIP, NEDD4, PDZD4, PDZRN3, PDZRN4, PPIL2, PRKN, PRPF19, RBX1, RC3H1, RFFL, RNF111, RNF115,
RNF121, RNF126, RNF175, RNF34, RNF41, SIAH1, SMURF1, STUB1, SYVN1, TOPORS, TRIM32, TRIM37, UBE2A, UBE2B, UBE2C, UBE2F, UBE2G1, UBE2G2, UBE2H, UBE2I, UBE2J1, UBE2J2, UBE2K, UBE2M, UBE2N,
UBE2NL, UBE2O, UBE2R2, UBE2S, UBE2T, UBE2U, UBE2V2, UBE2W, UBE2Z, UBE3A, UBE4A, UBE4B, UBOX5, UBR5, UHRF1, UHRF2, VHL, ZNRF1, ZNRF2
